# severe pre-eclampsia

Organism: Xenopus laevis
Source: Alliance of Genome Resources disease annotations
Evidence codes: IEA electronic annotation

A pre-eclampsia that has symptom at least one of the following: SBP of 160mm HG or higher or DPB of 110mm HG or higher on 2 occasions at least 6 hours apart, proteinuria more than 5g in a 24-hour collection, pulmonary edema or cyanosis, oliguria, persistent headaches, epigastric pain and/or impaired liver function, thrombocytopenia, oligohydramnios, decreased fetal growth or placental abruption.

Associated genes (14):
- acvr1.L (activin A receptor type 1 L homeolog): marker via orthology, IEA based on ACVR1 (Hsa)
- acvr1.S (activin A receptor type 1 S homeolog): marker via orthology, IEA based on ACVR1 (Hsa)
- apex1.L (APEX nuclease (multifunctional DNA repair enzyme) 1 L homeolog): implicated via orthology, IEA based on APEX1 (Hsa)
- apex1.S (APEX nuclease (multifunctional DNA repair enzyme) 1 S homeolog): implicated via orthology, IEA based on APEX1 (Hsa)
- col4a2.L (collagen, type IV, alpha 2 L homeolog): marker via orthology, IEA based on COL4A2 (Hsa)
- col4a2.S (collagen, type IV, alpha 2 S homeolog): marker via orthology, IEA based on COL4A2 (Hsa)
- erap1.L (endoplasmic reticulum aminopeptidase 1 L homeolog): marker via orthology, IEA based on ERAP1 (Hsa)
- erap1.S (endoplasmic reticulum aminopeptidase 1 S homeolog): marker via orthology, IEA based on ERAP1 (Hsa)
- gpx3.L (glutathione peroxidase 3 L homeolog): marker via orthology, IEA based on GPX3 (Hsa)
- gpx3.S (glutathione peroxidase 3 S homeolog): marker via orthology, IEA based on GPX3 (Hsa)
- lnpep.L (leucyl/cystinyl aminopeptidase L homeolog): marker via orthology, IEA based on LNPEP (Hsa)
- lnpep.S (leucyl/cystinyl aminopeptidase S homeolog): marker via orthology, IEA based on LNPEP (Hsa)
- rbp4.L (retinol binding protein 4 L homeolog): marker via orthology, IEA based on RBP4 (Hsa)
- rbp4.S (retinol binding protein 4 S homeolog): marker via orthology, IEA based on RBP4 (Hsa)

Further genes annotated to more specific terms (8):
- adamts13.L (ADAM metallopeptidase with thrombospondin type 1 motif 13 L homeolog)
- cd40lg.L (CD40 ligand (TNF superfamily, member 5, hyper-IgM syndrome) L homeolog)
- cd40lg.S (CD40 ligand (TNF superfamily, member 5, hyper-IgM syndrome) S homeolog)
- erbb2.L (erb-b2 receptor tyrosine kinase 2 L homeolog)
- erbb2.S (erb-b2 receptor tyrosine kinase 2 S homeolog)
- fas.S (Fas cell surface death receptor S homeolog)
- faslg.L (Fas ligand L homeolog)
- faslg.S (Fas ligand S homeolog)

Identifier: DOID:13129
Synonyms: antepartum severe pre-eclampsia; postpartum severe pre-eclampsia; severe preeclampsia; severe pre-eclampsia, with delivery
Parent terms: is a pre-eclampsia
Child terms with annotated genes: HELLP syndrome (8)
